PMC3245917-supp Gkr685 nar-01129-x-2011-File015.xls-ST12-Unnamed 1 KLF6
Homo sapiens, Enrichr library Rummagene transcription factors

Study: PMC3245917
Set type: gene sets mined from supplementary tables of open-access papers
Resource: https://rummagene.com/

Genes (221):
CYP1A2, AQP7B, FCN2, CCL3, SERPINA10, CASP2, STAT5A, DEFB105A, DEFB105B, BRDT, CHML, HGFAC, ECRG4, LYST, RHEB, PAX4, IFNA10, CCRL2, NAT8, TAL2, EBI3, MAP4K1, KRT78, DRC7, TFR2,
REG1B, TYROBP, MARCHF1, REG3A, RHO, COL9A1, CTSF, SURF2, PRSS3, UBD, RFPL4A, PRAP1, TSSK1A, LMTK1, OPCML, SPATS1, GBP2, CD300E, SEMG2, CNGA3, AKR7A2, RFPL2, ZNF683, AFF3, IFNA13,
ST6GALNAC1, TJAP1, APBA2, PRSS2, IFNA21, SLC12A1, IFNA14, GHRH, GSTM5, DEFB1, ARPP21, COLEC11, SLC5A8, NAT8B, KRT33A, CASP6, NEK3, APOL6, RFLNA, IFNA17, SLC36A2, VTCN1, FCN1, IGLL1, KRTAP4-6,
AQP7, RFPL3, RFPL4AL1, FSHB, KRTAP4-7, PDYN, GAS2L2, TM4SF4, TIGIT, BRD4, OSBPL5, AIF1, PAXX, CSF2, ISG20L2, TSSK1B, GALNTL5, CIB3, IFNA8, CST6, AQP7P3, PUM3, IRF7, TLR1, TM4SF5,
TMEM59, FCRL5, TCL1A, SPAG11B, IFNA7, CCL3L1, GP2, METAP1, PLCB2, PRSS1, PPEF2, IFNA16, MT4, CLEC10A, EGFL7, KRTAP4-11, EVL, PGC, MGMT, CACNG5, GSTM1, NFE2, GUCY1A1, CARD19, GABRA5,
BPIFA1, TNFRSF13B, POR, OR12D2, CRHBP, FGD2, ATP6V0D2, IFNG, KLF1, MTCL2, APOA4, IGLL5, CYP2D7, UBE4A, SERPINI1, TPTE2, PMP2, EPHX1, PLCZ1, GBP1, DSG4, TAAR5, KLK10, REG3G, GPR15,
FYB1, RNF217, SPTBN2, SLC25A11, LYZL1, AKR7L, IFNGR2, IFNA6, STAB1, RFPL1, CASP8, HSD17B13, HIVEP2, LSP1, KRTAP15-1, ZNF541, SPINK5, AKR7A3, CYP2D6, TPTE, AVP, CLEC4C, CCDC185, CCL18, LIMD1,
CCL20, PRSS3P2, IFNA2, SLPI, PRSS55, CCL3L3, BPIFB3, SPAG11A, IFNA5, TRIM69, KRTAP4-12, RB1, DNTT, GLP2R, KCNQ1, DOK3, OR12D1, ENTPD4, FCRL3, MS4A1, SGCD, PARVG, EPN3, CGREF1, IFNA4,
LBP, CD80, RANBP2, AOC2, UBASH3A, IFNA1, LIME1, BCL2, SEMG1, LYZL2, REG1A, CYTL1, XDH, GBP3, LAX1, DCUN1D1, ELOVL3, SLC67A1, HLA-DMA, PRSS50, ATP4A
